# L-glutamate gamma-semialdehyde dehydrogenase (NAD+) activity

Organism: Canis lupus familiaris
Source: Gene Ontology annotations
Aspect: molecular function
Evidence codes: IBA biological aspect of ancestor; IEA electronic annotation

L-glutamate 5-semialdehyde + NAD+ + H2O = L-glutamate + NADH + 2 H+.

Genes annotated directly (2):
- ALDH4A1 (aldehyde dehydrogenase 4 family member A1): enables, IEA; IBA
- TAS1R2 (taste 1 receptor member 2): enables, IBA

Identifier: GO:0003842
Parent terms: is a aldehyde dehydrogenase (NAD+) activity
